Gene list: L428 HAEMATOPOIETIC AND LYMPHOID TISSUE TenPx41
Species: Homo sapiens
Database: Enrichr library CCLE Proteomics 2020
Set type: proteins with high abundance in a cell line or tissue by mass spectrometry
Resource: https://portals.broadinstitute.org/ccle

Genes (724):
AAGAB, AARS1, ABHD14B, ABHD4, ABHD5, ABITRAM, ACAP1, ACAT2, ACBD6, ACP1, ACTA2, ACTB, ACTG1, ACYP1, ADAT3, ADO, ADPRH, ADRM1, AEBP2, AGFG1, ALPK1, AMD1, AMPH, ANKRD16, ANKRD31,
ANKRD44, ANP32E, APBB1, APRT, ARHGAP42, ARHGDIA, ARL3, ARL6IP4, ARMC6, ARPP19, ASF1A, ASMTL, ATAD2B, ATF1, ATF3, ATG3, ATG4B, ATIC, ATP5MJ, ATRAID, ATXN1, B4GALNT2, BACC1, BAG2, BAP18,
BARD1, BCAS1, BCL10, BLOC1S1, BLOC1S2, BLOC1S3, BLOC1S4, BLOC1S5, BOLA2, BORCS5, BORCS6, BORCS7, BORCS8, BPGM, BPNT1, BUB1B, C15orf40, C17orf75, C1orf174, C1orf52, C1QBP, C22orf39, C2orf69, C9orf40, CAB39,
CACYBP, CALM2, CAMK4, CASP3, CBFA2T2, CBFB, CCDC150, CCDC175, CCDC25, CCDC43, CCDC88B, CCDC97, CCL5, CCM2, CCNDBP1, CD40, CD58, CD70, CD86, CDC37L1, CDCA5, CDK6, CDV3, CEND1, CEP55,
CEP68, CEP83, CFAP36, CFDP1, CFL1, CGGBP1, CHAC2, CHMP2B, CHMP4A, CHMP5, CHURC1, CIAO1, CIAPIN1, CLK1, CMC1, CNPY2, COL22A1, COL9A2, COMMD3, COMTD1, COQ4, CORO1A, CORO6, CORO7, CPOX,
CPSF4, CRACDL, CRIP1, CRIPT, CRLF3, CRTC2, CRYZL1, CT45A1, CT45A5, CTPS2, CXorf38, CYB5R2, CYLD, CYREN, CYRIB, DBI, DCK, DCP2, DCPS, DCTD, DCTPP1, DDA1, DDHD1, DDIT3, DDRGK1,
DDX19A, DEDD, DENND4A, DENR, DGKH, DHFR, DHFR2, DNAAF2, DNAJA2, DNAJB2, DNAJC2, DNAJC21, DNAJC24, DNAJC7, DNPEP, DOCK10, DOCK2, DPH5, DPH6, DPYSL2, DTNBP1, DTYMK, DUS1L, DUT, DVL2,
DYNC1I1, DYNC1LI1, E2F4, EED, EEF2K, EIF1, EIF1AX, EIF2D, EIF4E3, EIF4EBP2, EIF4ENIF1, EIF5A, ELMO1, ELOC, EMB, EMC8, EML3, ENO3, ENOPH1, ENPP3, ENSA, EPS15, ERI1, ETFA, ETNK1,
EYA3, EZH1, EZH2, F13A1, F5, FABP5, FAHD2B, FAM111A, FAM111B, FAM133B, FAM9C, FAS, FBRS, FBXO42, FDXR, FERMT3, FH, FKBP1A, FKBP3, FLYWCH2, FNBP1, FOXK2, FRG1, FRRS1, FSCN1,
FXN, G3BP2, GABARAPL2, GAMT, GAPDH, GAPDHS, GATA2, GATD1, GBP4, GC, GCA, GDPGP1, GFI1B, GGA3, GIGYF1, GINS3, GINS4, GLCCI1, GLOD4, GON7, GORASP2, GPATCH11, GPHN, GPN2, GRHPR,
GRK2, GSDMD, GSPT1, GTF2E1, GTF2E2, GTSE1, GTSF1, GUK1, HAAO, HABP2, HBA1, HBD, HBE1, HEBP2, HGH1, HIBCH, HIC2, HIKESHI, HINT1, HIRIP3, HLA-DMB, HLA-DPA1, HLA-DPB1, HLA-DQA1, HLA-DQB1,
HLA-DRA, HLA-DRB3, HMBS, HMGN3, HMGN5, HMMR, HNRNPAB, HNRNPC, HNRNPM, HOMER2, HPF1, HPRT1, HROB, HSD17B8, HSF1, HSPA14, HSPD1, HSPE1, HTATSF1, ICAM2, ICAM3, IGBP1, IGFLR1, IKBKG, IKZF1,
IKZF3, IL4I1, ILKAP, ILRUN, INPP1, IRAK2, IRAK4, IRF2, IRF3, IRF4, IRF5, ISCA2, ISG20, ISOC1, ITGB3BP, JAM2, JOSD2, JPT1, JUNB, KHNYN, KIF11, KLC1, KLHL4, KLHL42, KLHL5,
KPNA2, KPNA5, KSR1, KXD1, LAP3, LCP1, LDHB, LIAS, LIG1, LIMA1, LRRC32, LRRFIP1, LRSAM1, LSM3, LSP1, LYPLA1, LYSMD1, LYSMD2, MAD2L1, MAGEB1, MAGI1, MAP2K1, MAP2K2, MAP3K5, MAP4K2,
MAP6, MASP2, MAT2B, MBD2, MBLAC1, MBTPS2, MCFD2, MCM10, MCM2, MCM3, MCM4, MCM6, MDH1, MDP1, MEFV, METTL26, MIEN1, MND1, MRM3, MSH2, MSH6, MSL1, MTCP1, MTHFD1, MTHFS,
MTM1, MTMR14, MTPN, MVD, MVK, MYBPH, MYG1, MYL6, MYL6B, MYO1G, N4BP1, NAA10, NAA38, NAAA, NAF1, NAP1L4, NCAPH, NCF2, NCF4, NCK2, NDE1, NDEL1, NDN, NDUFAB1, NDUFAF8,
NDUFS4, NDUFS5, NECAP2, NFATC2, NFATC2IP, NFIL3, NFKB1, NFKB2, NFKBIB, NHEJ1, NICOL1, NIT2, NKAP, NKIRAS2, NME2, NMRAL1, NR2C2AP, NRBF2, NSL1, NSMCE3, NSUN2, NT5C, NT5DC1, NTAQ1, NTMT1,
NUBP1, NUBP2, NUDCD2, NUDT1, NUDT16, NUDT2, NUDT5, NUTF2, ODF2, OGT, OLA1, OTUD6B, OTULIN, OVCA2, PA2G4, PAAF1, PABIR1, PABIR2, PABPC1, PAN2, PARK7, PASK, PAX1, PAX9, PBDC1,
PBK, PCBP1, PCBP2, PCBP3, PCDHB14, PCMTD1, PCNA, PCP4, PDCD2, PDCD4, PDCD5, PDCL3, PFAS, PFN1, PGAM1, PGK1, PGP, PHACTR3, PHAX, PHKA1, PHKG2, PIK3R1, PIN1, PIN4, PLA2G4A,
PLG, PMF1-BGLAP, PMVK, PNP, PNPO, POLA2, POLE3, POTEF, PPA1, PPIA, PPID, PPIL3, PPM1A, PPM1B, PPP1R21, PPP1R26, PPP1R35, PPP1R3A, PPP3R2, PPP4R2, PPP6R1, PQBP1, PRADC1, PRDX3, PRKRA,
PRMT2, PRMT2IP, PRPF40A, PRR14, PSMA5, PSMC1, PSMC3IP, PSMC4, PSMC6, PSMD10, PSMD4, PSMD7, PSMD9, PSME1, PTER, PTGES3, PTMA, PTRHD1, PUDP, PURA, PYCR3, PYM1, R3HCC1L, RAB3IP, RAB9A,
RAB9B, RABEPK, RABGGTA, RAC1, RAD17, RALB, RAN, RANBP1, RAP1A, RAP1B, RAP2C, RAPGEF6, RBBP7, RBCK1, RBM12, RCAN1, RCCD1, RECQL4, REL, REPS2, RFXAP, RGN, RGS1, RGS10, RGS14,
RHOJ, RIMOC1, RIMS1, RIPK1, RMI2, RNASET2, RNF113A, RNF146, RNF213, RNF31, RPA2, RPA3, RPE, RPIA, RPS17, RRAD, RTCA, RUNX2, RWDD1, RWDD4, RYBP, SAMSN1, SAP30BP, SARM1, SASS6,
SCG5, SCLY, SDHAF4, SEPHS2, SERGEF, SERPINB9, SET, SFXN1, SH3BGRL, SH3BP1, SH3KBP1, SHARPIN, SHMT1, SHMT2, SHPK, SLC27A3, SLC37A3, SLC4A1AP, SLC52A3, SLC7A6OS, SLIRP, SMAD2, SMAP1, SMAP2, SMPD3,
SMTNL1, SNAPIN, SNF8, SNRPD2, SNUPN, SNX11, SNX15, SP140, SP2, SP3, SPAG7, SPIN4, SPOUT1, SRGN, SRI, SRRT, SSB, STAMBP, STAMBPL1, STAT5A, STAT6, STK17B, STK39, STK4, STOML2,
STX11, SUB1, SYAP1, SYNGR2, TAB3, TACC3, TAF12, TAGLN2, TANK, TARBP1, TCAF2, TCEA1, TEN1, TERF2IP, TES, THEMIS, THTPA, TIPRL, TKFC, TLNRD1, TMA7, TMEM102, TMOD1, TMOD2, TMPPE,
TNFAIP3, TNFRSF8, TNIP1, TNNC2, TNNI3K, TONSL, TPMT, TRADD, TRAF1, TRAFD1, TREX1, TRIM36, TRIM55, TRIM71, TRIR, TSC22D3, TSEN15, TSLIG1, TSLIG2, TTC33, TTC4, TTF2, TTPAL, TUBA3C, TUBB,
TXNDC17, TXNDC9, TYW5, UBA5, UBAC1, UBE2D2, UBE2G1, UBE2I, UBE2K, UBE2L3, UBE2L6, UBE2R2, UBE2Z, UBFD1, UBQLN2, UBXN1, UCHL5, UPF3B, UPRT, URM1, USP15, VCPKMT, VPS4A, VPS8, VSIG2,
VTN, WAS, WASHC3, WDR1, WDSUB1, XIAP, YJU2B, YRDC, YWHAQ, ZC3H11A, ZC3H12C, ZC3H15, ZC3H8, ZC3HAV1L, ZFAND1, ZFX, ZFYVE19, ZMYM6, ZNF264, ZNF383, ZNF511, ZNF597, ZNF771, ZNG1A
